Organism: Homo sapiens
Source: Enrichr library Rummagene transcription factors
Set type: gene sets mined from supplementary tables of open-access papers
Resource: https://rummagene.com/

Genes (9):
GADD45B, JUND, FOS, ATF3, HSPA1A, PPP1R15A, DNAJB1, JUNB, HSPA1B

Gene set: PMC9088131-13073 2022 1051 MOESM2 ESM.xlsx-MEN09 PC-GO BP Response To Unfolded Protein Ex ATF3 DNAJB1 PPP1R15A ATF3
Study: PMC9088131
